Organism: Homo sapiens
Source: Harmonizome dataset TargetScan Predicted Conserved microRNA Targets
Set type: microRNA
Association: target gene-microRNA associations predicted using conserved miRNA seed sequences
Measurement: association by computational motif search

Genes (39):
DCAF15 USP37 PTGFRN ZBTB20 CACNA1D BCLAF3 RNF43 PDE5A CTDSPL2 UQCC1 CFTR SGK3 C8orf44-SGK3 ECE1 ZNRF3 RAB35 PFN2 TTYH1 PAFAH1B2 DLG2 KSR1 NR1D2 MYO5A GJC1 SYT1
MYT1L TLK2 BCL11A WIPF2 AGO1 MBD6 PPP1R37 ZBTB7A RUNX1 FBXL20 IGF2BP1 BCL11B PRKCE ZFAND5

Set: hsa-miR-371-3p
Link: http://www.targetscan.org/cgi-bin/targetscan/vert_70/targetscan.cgi?mirg=hsa-miR-371-3p
